Organism: Sus scrofa
Source: Gene Ontology annotations
Aspect: biological process
Evidence codes: IEA electronic annotation; ISS sequence or structural similarity

Genes annotated directly (3):
- F12 (coagulation factor XII): involved in, IEA
- CLU (clusterin): involved in, IEA; ISS
- HDAC6 (histone deacetylase 6): involved in, IEA

Further genes annotated to more specific terms (12):
- AKIRIN2 (akirin 2)
- ATXN3 (ataxin 3)
- CUL3 (cullin 3)
- DNAJB12 (DnaJ heat shock protein family (Hsp40) member B12)
- DNAJB14 (DnaJ heat shock protein family (Hsp40) member B14)
- DNAJC18 (DnaJ heat shock protein family (Hsp40) member C18)
- KLHL15 (kelch like family member 15)
- RNF126 (ring finger protein 126)
- STUB1 (STIP1 homology and U-box containing protein 1)
- UBR4 (ubiquitin protein ligase E3 component n-recognin 4)
- UBR5 (ubiquitin protein ligase E3 component n-recognin 5)
- VCP (valosin containing protein)

GO term: response to misfolded protein
Any process that results in a change in state or activity of a cell or an organism (in terms of movement, secretion, enzyme production, gene expression, etc.) as a result of a misfolded protein stimulus.
Identifier: GO:0051788
Parent terms: is a response to topologically incorrect protein
Child terms with annotated genes: cellular response to misfolded protein (12)
